Organism: Xenopus tropicalis
Source: Alliance of Genome Resources disease annotations
Evidence codes: IEA electronic annotation

Associated genes (1):
- map2k1 (mitogen-activated protein kinase kinase 1): implicated via orthology, IEA based on MAP2K1 (Hsa)

Disease: cardiofaciocutaneous syndrome 3
A cardiofaciocutaneous syndrome that has material basis in heterozygous mutation in the MAP2K1 gene on chromosome 15q22.31.
Identifier: DOID:0111462
Synonyms: CFC3
Parent terms: is a autosomal dominant disease; is a cardiofaciocutaneous syndrome
